Term: hypophysis
Species: Sus scrofa
Database: TISSUES (Jensen lab), knowledge channel; confidence from 1 to 5
Description: A small oval endocrine organ that is attached to the infundibulum of the brain, consists of an epithelial anterior lobe joined by an intermediate part to a posterior lobe of nervous origin, and produces various internal secretions directly or indirectly impinging on most basic body functions.
Identifier: BTO:0001073
Parent terms: is a endocrine gland; part of cerebellum
Child terms with annotated genes: anterior lobe (3)
Aspect: BrendaTissueOBO

Genes annotated directly: confidence 4, UniProtKB-RC (9):
- AR (androgen receptor)
- GHRHR (growth hormone releasing hormone receptor)
- SCG5 (secretogranin V)
- UBA6 (ubiquitin like modifier activating enzyme 6)
- POU1F1 (POU class 1 homeobox 1)
- LHX3 (LIM homeobox 3)
- PCSK2 (proprotein convertase subtilisin/kexin type 2)
- GH1 (growth hormone 1)
- MTNR1A (melatonin receptor 1A)

Further genes annotated to more specific terms (3):
- FOS (Fos proto-oncogene, AP-1 transcription factor subunit)
- FSHB (follicle stimulating hormone subunit beta)
- PROP1 (PROP paired-like homeobox 1)
